Organism: Homo sapiens
Source: Harmonizome dataset Pathway Commons Protein-Protein Interactions
Set type: interacting protein
Association: protein-protein associations from low-throughput or high-throughput protein-protein interaction data
Measurement: association by data aggregation

Genes (5):
- TAF1 (TATA-box binding protein associated factor 1)
- FN1 (fibronectin 1)
- MAX (MYC associated transcriptional regulator X)
- EEF1A1 (eukaryotic translation elongation factor 1 alpha 1)
- PTPRC (protein tyrosine phosphatase receptor type C)

Set: PTPRCAP
protein tyrosine phosphatase, receptor type, C-associated protein. The protein encoded by this gene was identified as a transmembrane phosphoprotein specifically associated with tyrosine phosphatase PTPRC/CD45, a key regulator of T- and B-lymphocyte activation. The interaction with PTPRC may be required for the stable expression of this protein. [provided by RefSeq, Jul 2008] (NCBI Entrez Gene Database, 5790)
Link: http://www.ncbi.nlm.nih.gov/gene/5790
